Relations of Homo sapiens CD22 in curated interaction databases, through Pathway Commons

CD22 interacts with ANKRD46 (IntAct/BioGRID) [PMID 32296183]; AP2A1 (BioGRID) [PMID 12646615]; AP2M1 (BioGRID/HPRD) [PMID 12646615]; ATG16L1 (BioGRID) [PMID 30196744]; ATP2B4 (HPRD) [PMID 15133509]; CD19 (BioGRID/HPRD) [PMID 9120258]; CFTR (IntAct) [PMID 35156780]; CPA4 (IntAct/BioGRID) [PMID 28514442]; GRB2 (BioGRID/HPRD) [PMID 10748054, 11551923]; HP (HPRD) [PMID 11967116]; IGHM (HPRD) [PMID 8475064]; INPP5D (BioGRID/HPRD) [PMID 10373493, 10748054]; LCP2 (HPRD) [PMID 15668918]; LYN (IntAct/BioGRID/HPRD) [PMID 8647200, 10228003, 10748054]; MTDH (BioGRID) [PMID 22199357]; NTAQ1 (IntAct/BioGRID) [PMID 32296183]; PIK3R1 (IntAct/HPRD) [PMID 8647200]; PLCG1 (IntAct/BioGRID/HPRD) [PMID 8627166]; PTPN6 (IntAct/BioGRID/HPRD) [PMID 7618087, 8627166, 9480991, 9890995, 10228003, 11356834 and 1 more]; PTPRC (IntAct/BioGRID/HPRD) [PMID 7537381, 10228003, 10648410]; S100A7 (IntAct/BioGRID) [PMID 28514442]; SHC1 (BioGRID/HPRD) [PMID 10748054, 18024433]; ST6GAL1 (HPRD) [PMID 8702538]; SYK (IntAct/BioGRID/HPRD) [PMID 8627166, 8647200]; TLR10 (IntAct) [PMID 25187624].
CD22 interacts with TLR5 (IntAct) [PMID 25187624]; TMEM140 (IntAct/BioGRID) [PMID 32296183].